GO term: mRNA 5'-cap (guanine-N7-)-methyltransferase activity
Species: Xenopus laevis
Database: Gene Ontology annotations
Description: Catalysis of the reaction: S-adenosyl-L-methionine + G(5')pppR-RNA = S-adenosyl-L-homocysteine + m7G(5')pppR-RNA. m7G(5')pppR-RNA is mRNA containing an N7-methylguanine cap; R may be guanosine or adenosine.
Identifier: GO:0004482
Parent terms: is a N-methyltransferase activity; is a mRNA methyltransferase activity
Aspect: molecular function
Evidence codes: IEA electronic annotation; ISS sequence or structural similarity

Genes annotated directly (1):
- rnmt.L (RNA (guanine-7-) methyltransferase L homeolog): enables, IEA; ISS
